Organism: Homo sapiens
Source: DisGeNET, all sources
Class: Disease or Syndrome

Score below 0.1, mostly text-mined (12):
- PTPN6 (protein tyrosine phosphatase non-receptor type 6)
- NR0B2 (nuclear receptor subfamily 0 group B member 2)
- IL1A (interleukin 1 alpha)
- MEFV (MEFV innate immunity regulator, pyrin)
- CD34 (CD34 molecule)
- CSF3 (colony stimulating factor 3)
- FLT3 (fms related receptor tyrosine kinase 3)
- IL1B (interleukin 1 beta)
- MAP3K5 (mitogen-activated protein kinase kinase kinase 5)
- PSMB8 (proteasome 20S subunit beta 8)
- LPIN2 (lipin 2)
- CARD9 (caspase recruitment domain family member 9)

Disease: Neutrophilic dermatosis
UMLS: C1142272
